ovary inflammation
Mus musculus, Mouse Genome Informatics, Mammalian Phenotype annotations of single-gene genotypes

local accumulation of fluid, plasma proteins, and leukocytes in the ovary

Identifier: MP:0001868
Synonyms: oophoritis; ovarian inflammation
Parent terms: is a reproductive system inflammation; is a abnormal ovary physiology

Genes whose perturbation gives this phenotype (3):
- Grem2 (gremlin 2, DAN family BMP antagonist): Grem2<em1Stpg>/Grem2<em1Stpg> PMID:34333627
- Relb (Relb proto-oncogene, NFKB subunit): Relb<tm1Brv>/Relb<tm1Brv> PMID:7834753
- Aire (autoimmune regulator): Aire<tm1.1Doi>/Aire<tm1.1Doi> PMID:16172259
